# multi-ciliated epithelial cell differentiation

Organism: Homo sapiens
Source: Harmonizome dataset GO Biological Process Annotations 2025
Set type: biological process
Association: gene-biological process associations from curated gene annotations
Measurement: association by literature curation

The process in which a relatively unspecialized cell acquires the specialized features of a multi-ciliated epithelial cell. (Gene Ontology, GO_1903251)

Genes (9):
CCDC78, CCNO, CEP152, CEP63, DEUP1, E2F4, MCIDAS, NFIB, PLK4

Link: http://amigo.geneontology.org/amigo/term/GO:1903251
